Organism: Caenorhabditis elegans
Source: Gene Ontology annotations
Aspect: biological process
Further genes annotated only to more specific terms: 347
Evidence codes: IBA biological aspect of ancestor; IEA electronic annotation

Genes annotated directly (1):
- pmk-1 (Mitogen-activated protein kinase pmk-1): involved in, IEA

Genes annotated directly: involved in, IBA (21):
marc-5, clec-199, clec-202, clec-47, marc-4, clec-204, Y38H6C.8, clec-196, clec-91, clec-184, clec-1, clec-87, clec-224, clec-150, clec-219, clec-45, F52E1.2, clec-88, clec-149, clec-86, clec-266

GO term: immune response
Any immune system process that functions in the calibrated response of an organism to a potential internal or invasive threat.
Identifier: GO:0006955
Parent terms: is a immune system process; is a response to stimulus
Child terms with annotated genes: innate immune response (349)
